Isolated split hand-split foot malformation ORPHA:2440
Homo sapiens, Enrichr library Orphanet Augmented 2021

Set type: genes associated with a disease
Resource: http://www.orphadata.org/

Genes (105):
DLX2, NCDN, ELOVL4, MAPT, KCNC1, NLGN2, ASPNAT, PAK6, LHX6, SH3GL3, ATN1, LMO1, NR2E1, KCTD1, SLC6A11, TRIM9, PPP1R14C, JAG2, SDR9C7, SNCB, FOXO6, TFAP2A, CACNB1, POU3F1, PPP2R2C,
NCOA6, PRRT4, NECTIN1, ADGRL1, TNPO2, CRHR1, GAD1, FOXN1, DLK2, SOX21, SEM1, EEF1A2, LMTK3, SMIM45, EFNA3, RIMS4, DLX4, UBE2O, CNIH2, PPFIA3, B4GALNT1, BCORL1, ASIC1, CKMT1A, VAX1,
HOXC13, TINCR, OCA2, DPF1, SEPTIN5, NXPH4, CDK5R1, ARHGEF4, ANKRD13B, PELP1, USH1G, OTX1, BMP7, LGI3, KRTDAP, EPS15L1, DDN, FAT2, DLX1, TP73, ADAM11, MAPK8IP2, RAPGEFL1, ATP1A3, SEPTIN3,
CELSR2, RTN4RL1, SIN3B, DLX6, SLC4A3, MPP2, WNT10B, HS6ST2, RAB6B, ADGRB2, FOXG1, POU3F2, SP9, CKMT1B, PRRC2B, PRR36, KLC2, DLX5, TP63, BTRC, LHX2, HCN2, MARK1, DLX3, KRT31,
FBXL16, RAB3A, ALOXE3, CASKIN1, MAP3K9
